Organism: Homo sapiens
Source: Harmonizome dataset Reactome Pathways 2024
Set type: pathway
Association: protein-pathway associations from curated pathways
Measurement: association by literature curation

Genes (41):
- AEBP2 (AE binding protein 2)
- DNMT1 (DNA methyltransferase 1)
- DNMT3A (DNA methyltransferase 3 alpha)
- DNMT3B (DNA methyltransferase 3 beta)
- EED (embryonic ectoderm development)
- EZH2 (enhancer of zeste 2 polycomb repressive complex 2 subunit)
- H2AB1 (H2A.B variant histone 1)
- H2AC14 (H2A clustered histone 14)
- H2AC18 (H2A clustered histone 18)
- H2AC20 (H2A clustered histone 20)
- H2AC4 (H2A clustered histone 4)
- H2AC6 (H2A clustered histone 6)
- H2AC7 (H2A clustered histone 7)
- H2AJ (H2A.J histone)
- H2AX (H2A.X variant histone)
- H2AZ2 (H2A.Z variant histone 2)
- H2BC1 (H2B clustered histone 1)
- H2BC11 (H2B clustered histone 11)
- H2BC12 (H2B clustered histone 12)
- H2BC12L (H2B clustered histone 12 like)
- H2BC13 (H2B clustered histone 13)
- H2BC14 (H2B clustered histone 14)
- H2BC15 (H2B clustered histone 15)
- H2BC17 (H2B clustered histone 17)
- H2BC21 (H2B clustered histone 21)
- H2BC26 (H2B clustered histone 26)
- H2BC3 (H2B clustered histone 3)
- H2BC4 (H2B clustered histone 4)
- H2BC5 (H2B clustered histone 5)
- H2BC9 (H2B clustered histone 9)
- H3-3A (H3.3 histone A)
- H3C15 (H3 clustered histone 15)
- H3C8 (H3 clustered histone 8)
- H4C1 (H4 clustered histone 1)
- JARID2 (jumonji and AT-rich interaction domain containing 2)
- MTF2 (metal response element binding transcription factor 2)
- PHF1 (PHD finger protein 1)
- PHF19 (PHD finger protein 19)
- RBBP4 (RB binding protein 4, chromatin remodeling factor)
- RBBP7 (RB binding protein 7, chromatin remodeling factor)
- SUZ12 (SUZ12 polycomb repressive complex 2 subunit)

Gene list: PRC2 methylates histones and DNA
Link: https://reactome.org/PathwayBrowser/#/R-HSA-212300
